microRNA set: regulation of cell cycle G1/S phase transition
Species: Mus musculus
Database: miEAA, miRPathDB GO Biological process mature

microRNAs (1):
- mmu-miR-3078-5p
